# Galactose Catabolic Process (GO:0019388)

Organism: Homo sapiens
Source: Enrichr library GO Biological Process 2026
Set type: genes annotated to a Gene Ontology biological process
Resource: http://www.geneontology.org/

Genes (9):
GALK1 GALE PGM1 GALM GLB1 GALT GLB1L3 GLB1L GLB1L2
